PMC3018462-1471-2407-10-687-S2.XLS-Sheet1-5-FU Primer Sequences STK36
Homo sapiens, Enrichr library Rummagene kinases

Study: PMC3018462
Set type: gene sets mined from supplementary tables of open-access papers
Resource: https://rummagene.com/

Genes (14):
- ABCC3 (ATP binding cassette subfamily C member 3)
- ARHGAP18 (Rho GTPase activating protein 18)
- BEST1 (bestrophin 1)
- FGF1 (fibroblast growth factor 1)
- FKBP5 (FKBP prolyl isomerase 5)
- ISG15 (ISG15 ubiquitin like modifier)
- KITLG (KIT ligand)
- LAMP3 (lysosome associated membrane protein 3)
- MRPS31 (mitochondrial ribosomal protein S31)
- NPM3 (nucleophosmin/nucleoplasmin 3)
- OXNAD1 (oxidoreductase NAD binding domain containing 1)
- PPP2CA (protein phosphatase 2 catalytic subunit alpha)
- PRKACB (protein kinase cAMP-activated catalytic subunit beta)
- TP53INP1 (tumor protein p53 inducible nuclear protein 1)
